# leading edge membrane (GO:0031256)

Organism: Mus musculus
Source: miEAA, GO Annotations indirect mature

microRNAs (16):
mmu-miR-330-5p mmu-miR-297c-5p mmu-miR-124-3p mmu-miR-467f mmu-miR-329-3p mmu-miR-466i-3p mmu-miR-297b-5p mmu-miR-340-5p mmu-miR-297a-5p mmu-miR-541-5p mmu-miR-466f-3p mmu-miR-362-3p mmu-miR-1a-3p mmu-miR-301b-3p mmu-miR-133a-3p mmu-miR-669f-3p
